Gene list: SMAD2/SMAD3:SMAD4 heterotrimer regulates transcription
Species: Homo sapiens
Database: Harmonizome dataset Reactome Pathways
Link: http://www.reactome.org/PathwayBrowser/#/R-HSA-2173796
Set type: pathway
Association: protein-pathway associations from curated pathways
Measurement: association by literature curation

Genes (29):
CCNC CCNT1 CCNT2 CDK8 CDK9 CDKN2B E2F4 E2F5 HDAC1 JUNB MEN1 MYC RBL1 RNF111 RPS27A SERPINE1 SMAD2 SMAD3 SMAD4 SMAD7 SP1 TFDP1 TFDP2 TGIF1 TGIF2
UBA52 UBB UBC WWTR1
